Organism: Gallus gallus
Source: Gene Ontology annotations
Aspect: molecular function
Evidence codes: IEA electronic annotation; ISS sequence or structural similarity

Genes annotated directly (2):
- A0A8V0Y8Z7: enables, IEA
- ITPK1 (inositol-tetrakisphosphate 1-kinase): enables, ISS

GO term: inositol-1,3,4,5-tetrakisphosphate 6-kinase activity
Catalysis of the reaction: 1D-myo-inositol 1,3,4,5-tetrakisphosphate + ATP = 1D-myo-inositol 1,3,4,5,6-pentakisphosphate + ADP + H+.
Identifier: GO:0000825
Synonyms: inositol 1,3,4,5-tetrakisphosphate 6-kinase activity
Parent terms: is a inositol tetrakisphosphate kinase activity
